Vulvar Neoplasms
Homo sapiens, Rat Genome Database disease ontology annotations

Tumors or cancer of the VULVA.

Identifier: DOID:9005804
Synonyms: neoplasm of vulva; vulval neoplasm; vulva neoplasm; vulva neoplasms; vulvar neoplasm; vulvar tumor
Parent terms: is a vulvar disease; is a Female Genital Neoplasms
Child terms with annotated genes: vulva cancer (11)
Evidence codes: IAGP association of genotype and phenotype; IEP expression pattern; ISO sequence orthology

Genes annotated directly (7):
- MSH2 (mutS homolog 2): IEP PMID:15870899
- TP53 (tumor protein p53): IEP PMID:16033093; ISO PMID:30514679
- CDKN2A (cyclin dependent kinase inhibitor 2A): IEP PMID:16998595; IEP PMID:18192968
- TP73 (tumor protein p73): IEP PMID:11720444
- MLH1 (mutL homolog 1): IEP PMID:15870899
- CHEK2 (checkpoint kinase 2): IAGP PMID:11875739
- FHIT (fragile histidine triad diadenosine triphosphatase): disease progression, IEP PMID:16608079

Further genes annotated to more specific terms (10):
- AKT1 (AKT serine/threonine kinase 1)
- CDC25A (cell division cycle 25A)
- CDC25B (cell division cycle 25B)
- CDC25C (cell division cycle 25C)
- HLA-A (major histocompatibility complex, class I, A)
- HLA-DQB1 (major histocompatibility complex, class II, DQ beta 1)
- HLA-DRB1 (major histocompatibility complex, class II, DR beta 1)
- MMP13 (matrix metallopeptidase 13)
- NOS3 (nitric oxide synthase 3)
- SFN (stratifin)
